microRNA set: Ras signaling pathway
Species: Rattus norvegicus
Database: miEAA, KEGG mature

microRNAs (42):
- rno-miR-19b-3p
- rno-miR-208b-3p
- rno-miR-29b-3p
- rno-miR-146a-5p
- rno-miR-206-3p
- rno-miR-99a-5p
- rno-miR-124-3p
- rno-miR-139-5p
- rno-let-7i-5p
- rno-miR-212-3p
- rno-miR-193b-3p
- rno-miR-322-5p
- rno-miR-30c-1-3p
- rno-miR-376b-5p
- rno-miR-320-3p
- rno-miR-350
- rno-miR-203a-3p
- rno-miR-494-3p
- rno-miR-150-5p
- rno-miR-133a-5p
- rno-miR-29a-3p
- rno-miR-132-3p
- rno-miR-199a-5p
- rno-miR-378a-3p
- rno-miR-141-3p
- rno-miR-1-3p
- rno-miR-181d-3p
- rno-miR-23b-5p
- rno-miR-34a-3p
- rno-miR-98-5p
- rno-miR-34a-5p
- rno-let-7a-5p
- rno-miR-335
- rno-miR-331-3p
- rno-miR-214-3p
- rno-miR-384-5p
- rno-miR-9a-5p
- rno-miR-290
- rno-let-7d-5p
- rno-miR-21-5p
- rno-miR-10b-5p
- rno-miR-134-5p
